# Griscelli syndrome type 3

Organism: Danio rerio
Source: Alliance of Genome Resources disease annotations
Evidence codes: IEA electronic annotation

A Griscelli syndrome characterized by isolated silvery gray sheen of the hair and hypopigmentation of the skin that has material basis in mutation in the MLPH or MYO5A genes.

Associated genes (2):
- mlpha (melanophilin a): implicated via orthology, IEA based on MLPH (Hsa)
- mlphb (melanophilin b): implicated via orthology, IEA based on MLPH (Hsa)

Identifier: DOID:0060834
Synonyms: Griscelli-Prunieras syndrome type 3; Griscelli-Pruniéras syndrome type 3; GS3; Hypomelanosis with no immunologic or neurologic manifestations; MLPH-RELATED CONDITION
Parent terms: is a Griscelli syndrome
